Organism: Danio rerio
Source: FishEnrichr library Phenotype GeneRIF
Set type: genes linked to the term through PubMed papers that mention both

Genes (13):
- 192346
- dcaf7 (ddb1 and cul4 associated factor 7)
- her7 (hairy and enhancer of split related-7)
- irf6 (interferon regulatory factor 6)
- her1 (hairy-related 1)
- grem2b (gremlin 2, DAN family BMP antagonist b)
- itgb1a (integrin subunit beta 1a)
- itga5 (integrin subunit alpha 5)
- dpf3 (double PHD fingers 3)
- lgals2a (galectin 2a)
- abrab (actin binding Rho activating protein b)
- agrn (agrin)
- srfa (serum response factor a)

Gene set: somite 17
